actin filament (GO:0005884)
Caenorhabditis elegans, WormEnrichr library GO Cellular Component 2018

Set type: genes annotated to a Gene Ontology cellular component

Genes (15):
cap-2 feh-1 wip-1 lev-11 twf-2 C31C9.6 B0280.2 plst-1 unc-78 act-2 plx-1 fln-1 unc-87 wsp-1 aipl-1
